Organism: Homo sapiens
Source: MSigDB 2026.2.Hs, BioCarta pathways

Members (46):
- PRKCA (protein kinase C alpha)
- PRKCQ (protein kinase C theta)
- MAP3K1 (mitogen-activated protein kinase kinase kinase 1)
- FASLG (Fas ligand)
- TNF (tumor necrosis factor)
- RELA (RELA proto-oncogene, NF-kB subunit)
- FAS (Fas cell surface death receptor)
- MAP2K4 (mitogen-activated protein kinase kinase 4)
- TNFRSF1A (TNF receptor superfamily member 1A)
- FOS (Fos proto-oncogene, AP-1 transcription factor subunit)
- RAF1 (Raf-1 proto-oncogene, serine/threonine kinase)
- HRAS (HRas proto-oncogene, GTPase)
- DAXX (death domain associated protein)
- TNFRSF1B (TNF receptor superfamily member 1B)
- MAPK8 (mitogen-activated protein kinase 8)
- MAPK14 (mitogen-activated protein kinase 14)
- PRKCB (protein kinase C beta)
- MAPK1 (mitogen-activated protein kinase 1)
- PRKCG (protein kinase C gamma)
- RIPK1 (receptor interacting serine/threonine kinase 1)
- MAP3K14 (mitogen-activated protein kinase kinase kinase 14)
- HOXA7 (homeobox A7)
- PRKCH (protein kinase C eta)
- NFKB1 (nuclear factor kappa B subunit 1)
- MAP2K1 (mitogen-activated protein kinase kinase 1)
- PRKCD (protein kinase C delta)
- JUN (Jun proto-oncogene, AP-1 transcription factor subunit)
- EGFR (epidermal growth factor receptor)
- MAP3K5 (mitogen-activated protein kinase kinase kinase 5)
- MAP2K3 (mitogen-activated protein kinase kinase 3)
- NFKBIA (NFKB inhibitor alpha)
- EGF (epidermal growth factor)
- BCL2 (BCL2 apoptosis regulator)
- ETS2 (ETS proto-oncogene 2, transcription factor)
- PPP2CA (protein phosphatase 2 catalytic subunit alpha)
- MAPK13 (mitogen-activated protein kinase 13)
- TRAF2 (TNF receptor associated factor 2)
- MAP2K7 (mitogen-activated protein kinase kinase 7)
- CEBPA (CCAAT enhancer binding protein alpha)
- MAP2K6 (mitogen-activated protein kinase kinase 6)
- CHUK (component of inhibitor of nuclear factor kappa B kinase complex)
- ETS1 (ETS proto-oncogene 1, transcription factor)
- MAPK3 (mitogen-activated protein kinase 3)
- PRKCE (protein kinase C epsilon)
- SP1 (Sp1 transcription factor)
- IKBKB (inhibitor of nuclear factor kappa B kinase subunit beta)

Gene list: BIOCARTA_KERATINOCYTE_PATHWAY
Keratinocyte Differentiation. The epidermis, which provides a protective barrier that undergoes a constant renewal, is a multi-layered tissue with the proliferating cells located in the basal layer. As cells leave the basal layer the underog significant differentiation, biochemical and morphological remodeling. The final differentiation results in the formation of corneocytes. In vitro keratinocytes mimic this process. Several genes mark keratinocyte specific differentiation. Among the most frequently tracked markers are Transglutaminase, Cystatin and Involucrin. The keratinocyte differentiation studies have identified and provided significant detail regarding the involvement of three of the 4 major MAP kinase pathways from several diverse stimuli such as EGF, FAS, TNF and Calicium influx. The p38 cascade is represented twice since both p38alpha (p38) and p38delta (MAPK13) are involved. The keratinocyte differentiation cascased also provide for detailed study of the functions of individual PKC isoforms. It is interesting to note the contrasting functions of the PKC isoforms in this process. In recent studies it has been determined that the cPKC (conventional/classical Protein Kinase C) isoforms, which are calcium-, phospholipid-, and diacylglycerol-dependent are inhibitory where as the nPKC (novel Protein Kinase C) isoforms which are calcium independent are stimulatory for keratinocyte differentiation markers. On the right hand side is an earlier step showing the upregulation loop of TRAF2. This step occurs prior to the activation os ASK1 and the p38 cascade.
